ethanolamine degradation polyhedral organelle
Pseudomonas aeruginosa PAO1, Gene Ontology annotations

An organelle found in bacteria consisting of a proteinaceous coat containing enzymes for the degradation of ethanolamine whose purpose is the protection of the rest of the cell from the toxic acetaldehyde product of the enzyme ethanolamine ammonia lyase.

Identifier: GO:0031471
Parent terms: is a bacterial microcompartment
Aspect: cellular component
Evidence codes: IEA electronic annotation

Genes annotated directly (2):
- eutB (ethanolamine ammonia-lyase large subunit): located in, IEA
- PA4025 (ethanolamine ammonia-lyase small subunit): located in, IEA
